Organism: Homo sapiens
Source: RegNetwork

Targets (1):
- EXOSC8 (exosome component 8)

Regulator: FOXN3 (forkhead box N3)
